GO term: establishment of glial blood-brain barrier
Species: Sus scrofa
Database: Gene Ontology annotations
Description: Establishment of the glial barrier between the blood and the brain. The glial cells in the brain are packed tightly together preventing the passage of most molecules from the blood into the brain. Only lipid soluble molecules or those that are actively transported can pass through the blood-brain barrier.
Identifier: GO:0060857
Synonyms: establishment of glial BBB; establishment of glial blood/brain barrier
Parent terms: is a glial cell development; is a establishment of blood-brain barrier
Aspect: biological process
Evidence codes: IEA electronic annotation

Genes annotated directly (1):
- MXRA8 (matrix remodeling associated 8): involved in, IEA
